growth plate cartilage chondrocyte growth
Bos taurus, Gene Ontology annotations

The growth of a growth plate cartilage chondrocyte, where growth contributes to the progression of the chondrocyte over time from one condition to another.

Identifier: GO:0003430
Synonyms: growth plate cartilage chondrocyte hypertrophy
Parent terms: is a chondrocyte hypertrophy; is a developmental growth involved in morphogenesis; part of growth plate cartilage chondrocyte development
Aspect: biological process
Evidence codes: IEA electronic annotation

Genes annotated directly (1):
- RARG (retinoic acid receptor gamma): involved in, IEA
